protein dephosphorylation
Candida dubliniensis CD36, Gene Ontology annotations

The process of removing one or more phosphoric residues from a protein.

Identifier: GO:0006470
Synonyms: protein amino acid dephosphorylation
Parent terms: is a dephosphorylation; is a protein modification process
Aspect: biological process
Evidence codes: IEA electronic annotation

Genes annotated directly: acts upstream of or within, IEA (14):
PPS1, CD36_70780, PTC1, YVH1, PTP2, PTP1, MIH1, PTC6, CD36_04390, PTC5, PTP3, CPP1, PTC2, CDC14
